ZBED2 (zinc finger BED-type containing 2)
Homo sapiens, ChEA3 tissue library, endocrine glands

Content: genes co-expressed with the factor in samples of this tissue

Co-expressed genes (300):
CLDN3, VSIG2, TRIB1, ST6GALNAC2, BCAM, VEGFC, OLFML2A, ECRG4, BMP7, FOLR1, MMP28, ABHD12, APMAP, FMOD, CLIC3, PPP1R14C, KRT18, GPRC5A, CD81, TMEM125, CIMAP1C, SEMA4A, CPE, F11R, MFSD6L,
CRIP1, PCP4, ISLR, EEF1G, GFRA2, GRID1, GRAMD2B, CRIP2, ACVR1, TPT1, PLAAT2, RAB25, PATZ1, CRYGN, WDR86, JUND, JUP, ALKAL1, FOXA2, HIRA, RPL39P40, EPS8L1, TPD52, FUCA1, C1orf210,
EPCAM, ESAM, LBH, RFTN1, LTBP4, SCNN1G, SORD, SOX9, EPHB6, AIF1L, RPS3A, SCNN1B, S100A5, KRT8, RPS4X, EMP1, AGR3, DLX3, AC012314.1, AC012314.2, AC012314.3, AC012314.4, AC012314.5, AC012314.6, CELSR2,
EIF3L, AGER, CAPN1, PRAG1, FOXJ1, TG, HOPX, ZSCAN18, RAB11B, SDC2, UBXN10, LTBP3, CRABP1, EFEMP2, AMY1C, JADE1, KIF12, LY75, RORC, ZBTB42, ID4, CCNI, PRSS8, EGR2, PGAP3,
SCNN1A, GPX3, TSHR, MMP15, ERBB2, ASAH1, CAV2, DYNC2I2, ANXA9, NT5C2, CNN2, PEF1, HNRNPUL2, GALNT18, AP1M2, PDIA3, IGSF8, MXRA8, BHLHE41, DDAH2, DRC11, KLF5, ZFP36L2, INPP5K, GNL1,
WFDC2, EPB41L4B, S100A13, PAK1, MUC15, SLC38A10, RALY, ORMDL3, FOXP4, RPL10A, NKX2-1, MARCKSL1, PLS3, ARSD, CIMAP3, CLDN4, MAL, C1orf116, BTG2, C16orf89, SPACA5, LHPP, TMEM9B, RNF224, PRKCZ,
SSH3, PPDPF, TMEM141, TMED3, TPMT, PLXNB1, FOSB, SLC20A2, RPL22, CRYAB, RPS12, EMC10, RIOX2, GAL3ST3, SLC43A3, HTRA3, GLCCI1, CNKSR1, S100A1, MYH14, TDRP, CTBP2, CLDN7, COL23A1, SRF,
PLEKHO2, TPPP3, SNX1, EVPL, CAPSL, SOD3, CERS4, RPL9P8, EGR1, COL8A2, TMC4, PPL, ECI1, ESRP2, OR7E102P, ID1, RBPMS, ELMO3, FAAH, INHBB, SLC6A13, HLA-DMB, FOXE1, ZBTB7C, ASS1,
OVOL2, LIMK2, BNIP3P18, PRPF6, MACROD1, TMPRSS13, RUSF1, TMEM98, CTD-3116E22.6, ENTREP1, UBTFL5, CNDP2, RTN4RL2, TMEM50B, GSN, CFAP126, CFAP36, SLC66A2, RING1, CPVL, NHERF2, TCN2, ABHD14B, BDH2, NFKBIL1,
LRRC75B, LTBP2, STXBP6, TAPBPL, SH3BGRL2, GGTLC1, CPXM1, ALDH1A1, NR4A1, CCN2, CDR2, LGR6, TMBIM1, PKP4, TXNDC11, TES, PGF, NTRK2, USP54, CHI3L2, NEBL, CPQ, BMF, CX3CR1, DUOXA1,
PPARD, RTN3, PRDM16, KLHL14, RP11-1348G14.6, USP20, CCDC187, ARHGAP6, CORO1B, ATOH8, CRY2, SF1, TRAPPC3, KCTD10, ATF3, KRT18P13, GGT1, OTOS, TCERG1L, PLAAT3, APH1A, OR51E1, RPL26, SDCBP2, FAM120AOS,
C1QTNF5, TSTD1, ATP5MC1P3, HSD17B6, IGFBP4, CD24, SACK1H, SULF2, TCTA, LCN12, SLC22A17, RPL12, DCAF8, COL16A1, AQP1, PTPN21, SMR3A, CDC50B, AC007325.2, PKMP3, CCL8, SULF1, RPL24, KLHL22, IFT140
